Phenotype: constricted chained mitochondrion
Species: Schizosaccharomyces pombe
Database: PomBase single-locus phenotype annotations
Description: A physical cellular phenotype observed in the vegetative growth phase of the life cycle in which the mitochondrion is abnormally hyperconstricted at the fission sites and has a chained "beads-on-a-string" appearance.
Identifier: FYPO:0008067
Parent terms: is a mitochondria fused

Genes whose perturbation gives this phenotype (2):
- atg44 (mitofissin Atg44): atg44delta (deletion, microscopy) PMID:37540145
- dnm1 (dynamin-related GTPase Dnm1): dnm1delta (deletion, microscopy) PMID:37540145
